Factor: PCF11 (PCF11 cleavage and polyadenylation factor subunit) (part 1 of 3)
Species: Homo sapiens
Database: GTRD 20.06
Method: at least one ChIP-seq meta-cluster of the factor in the promoter, -1000 to +100 bp from the transcription start site

Bound genes (7652):
A2M-AS1, AAAS, AACS, AAGAB, AAMDC, AANAT, AAR2, AARS2, AASDH, ABCA11P, ABCA17P, ABCA2, ABCA3, ABCA7, ABCB6, ABCB7, ABCB9, ABCC10, ABCC3, ABCC4, ABCC5, ABCD1, ABCD3, ABCF1, ABCF2,
ABCF3, ABCG2, ABHD11, ABHD14B, ABHD15, ABHD16A, ABHD17B, ABHD17C, ABHD8, ABI1, ABL2, ABLIM1, ABR, ABTB1, AC000068.3, AC001226.1, AC002310.2, AC002310.4, AC002470.1, AC002472.1, AC002550.1, AC003043.1, AC003102.1, AC004241.4, AC004466.3,
AC004754.1, AC004771.2, AC004771.3, AC004771.4, AC004803.1, AC004825.2, AC004839.2, AC004895.1, AC005197.1, AC005256.1, AC005306.1, AC005324.5, AC005330.1, AC005332.1, AC005332.4, AC005379.1, AC005520.5, AC005523.1, AC005546.1, AC005606.2, AC005625.1, AC005736.2, AC005779.2, AC005786.2, AC005789.1,
AC005841.1, AC005920.1, AC005920.3, AC005944.1, AC006116.6, AC006441.1, AC006449.6, AC006483.2, AC006504.7, AC007216.2, AC007663.3, AC007686.3, AC007881.3, AC007923.4, AC008115.1, AC008115.4, AC008403.3, AC008443.4, AC008572.1, AC008608.2, AC008655.1, AC008686.1, AC008687.2, AC008735.2, AC008738.1,
AC008750.5, AC008763.1, AC008764.6, AC008875.1, AC008894.1, AC008957.3, AC009034.1, AC009053.2, AC009065.7, AC009097.4, AC009102.1, AC009120.2, AC009133.4, AC009309.1, AC009320.1, AC009403.2, AC010271.2, AC010319.3, AC010319.5, AC010327.5, AC010336.1, AC010463.2, AC010503.1, AC010503.2, AC010551.2,
AC010654.1, AC010735.2, AC010761.1, AC010761.2, AC010761.5, AC010809.2, AC010973.2, AC010997.5, AC011445.2, AC011466.1, AC011471.2, AC011472.3, AC011495.3, AC011498.1, AC011498.2, AC011498.6, AC011511.3, AC011815.1, AC012184.1, AC012313.7, AC012313.9, AC012456.2, AC012615.1, AC012645.4, AC013394.1,
AC013564.1, AC015712.1, AC015726.1, AC015795.1, AC015802.4, AC015813.1, AC015813.4, AC015849.2, AC015912.3, AC016027.1, AC016405.2, AC016586.1, AC016700.3, AC016738.1, AC016773.1, AC016876.3, AC018521.7, AC018552.3, AC018553.2, AC018653.1, AC018695.6, AC018761.2, AC019103.1, AC020658.3, AC020659.2,
AC020765.2, AC020891.1, AC020908.3, AC020917.3, AC020922.4, AC021016.3, AC022007.1, AC022087.1, AC022098.4, AC022167.1, AC022364.1, AC023137.1, AC023347.1, AC023509.3, AC024267.6, AC024575.1, AC025287.2, AC025766.1, AC026191.1, AC026202.2, AC026469.1, AC026471.4, AC026691.1, AC026785.3, AC026803.2,
AC027307.1, AC027373.1, AC027601.3, AC027601.4, AC027644.3, AC027682.6, AC034102.3, AC034198.2, AC040904.1, AC048341.2, AC051619.8, AC064801.1, AC067930.1, AC067930.3, AC068205.2, AC068385.1, AC068473.5, AC068724.1, AC073046.1, AC073263.2, AC073314.1, AC073508.3, AC073842.1, AC073842.2, AC073896.5,
AC073957.1, AC074032.1, AC074044.1, AC074212.1, AC074389.3, AC076968.1, AC078846.1, AC078929.1, AC079305.1, AC079305.3, AC079447.1, AC080013.5, AC083806.3, AC083843.2, AC083880.1, AC084018.1, AC084018.2, AC084125.1, AC087289.1, AC087289.2, AC087289.5, AC087388.1, AC087623.2, AC090527.3, AC090826.2,
AC090970.2, AC091133.3, AC091173.1, AC091271.1, AC091564.2, AC091564.3, AC092059.1, AC092117.1, AC092143.2, AC092171.4, AC092295.1, AC092720.1, AC092807.3, AC092811.1, AC092849.2, AC092944.1, AC093503.1, AC093503.2, AC093512.1, AC093520.1, AC093620.1, AC093734.1, AC097358.2, AC098850.2, AC098934.4,
AC099344.2, AC099508.1, AC099811.5, AC100778.3, AC100791.2, AC100793.2, AC100835.1, AC103591.3, AC103691.2, AC103993.1, AC104123.1, AC104532.2, AC104564.3, AC104785.1, AC104794.5, AC105137.2, AC105206.1, AC105219.2, AC106028.2, AC106739.1, AC109322.1, AC110285.2, AC111170.2, AC112907.1, AC112907.3,
AC114271.1, AC114812.2, AC114956.1, AC114956.3, AC115099.1, AC115618.1, AC115989.1, AC116021.1, AC116036.2, AC116366.1, AC117383.1, AC117394.2, AC117465.1, AC118344.1, AC118553.1, AC118755.1, AC119677.1, AC120024.1, AC120053.1, AC120498.9, AC124067.4, AC125611.3, AC126696.1, AC127537.1, AC128687.2,
AC132872.1, AC133550.3, AC133552.5, AC134043.2, AC134349.1, AC134772.1, AC135048.3, AC135050.5, AC135178.4, AC137590.2, AC137630.3, AC137894.1, AC137936.1, AC138028.6, AC138207.4, AC139149.1, AC139530.1, AC139887.1, AC142472.1, AC145207.2, AC145285.3, AC147067.2, AC147651.3, AC211476.2, AC232271.1,
AC233992.1, AC233992.3, AC239800.2, AC242426.2, AC242426.3, AC243585.2, AC245014.1, AC245052.1, AC245884.1, AC246785.3, AC254633.1, ACAA1, ACACA, ACACB, ACAD9, ACADM, ACADS, ACADVL, ACAP1, ACAP3, ACAT2, ACBD4, ACBD5, ACE, ACIN1,
ACLY, ACOT8, ACOX3, ACP2, ACSBG2, ACSF3, ACTA2, ACTB, ACTG1, ACTMAP, ACTN1, ACTN1-DT, ACTN3, ACTN4, ACTR1B, ACTR3C, ACTR8, ACVR2B, ACY1, ACYP2, AD000671.3, ADAM11, ADAM15, ADAM17, ADAM8,
ADAMTS1, ADAMTS10, ADAMTS14, ADAMTSL1, ADAMTSL4, ADAMTSL5, ADAP1, ADAP2, ADAR, ADARB1, ADARB2, ADAT1, ADAT2, ADAT3, ADCK5, ADCY6, ADCY7, ADGRA2, ADGRB2, ADGRF3, ADGRG1, ADGRG2, ADGRG6, ADGRL1, ADGRL1-AS1,
ADIPOR1, ADIPOR2, ADK, ADM, ADNP, ADO, ADORA1, ADORA2A, ADPGK, ADPRHL1, ADPRM, ADPRS, ADRM1, ADSL, ADSS1, ADSS2, ADTRP, AEBP2, AF129408.1, AFF4, AFF4-DT, AFG1L, AFG3L1P, AGAP2-AS1, AGBL2,
AGBL5, AGBL5-AS1, AGER, AGFG1, AGL, AGO2, AGO3, AGPAT2, AGPAT3, AHCY, AHCYL1, AHCYL2, AHDC1, AHNAK, AHNAK2, AHRR, AHSA2P, AIF1L, AIFM2, AIFM3, AIMP1, AIMP2, AIRIM, AJ003147.1, AJ003147.2,
AJM1, AK1, AK6, AK8, AKAP10, AKAP11, AKAP8, AKAP8L, AKIRIN1, AKNA, AKR1A1, AKR1D1, AKT1S1, AKT2, AL008635.1, AL020996.1, AL021878.2, AL022315.1, AL022323.2, AL023803.3, AL023881.1, AL031432.3, AL031600.3, AL031651.2, AL031665.2,
AL031717.1, AL031985.3, AL034428.1, AL035045.1, AL049780.2, AL080317.1, AL109976.1, AL118522.1, AL121672.3, AL121885.1, AL121906.1, AL133342.1, AL133520.1, AL137060.3, AL137802.2, AL138762.1, AL138966.2, AL139246.4, AL139246.5, AL139286.2, AL139288.1, AL139412.1, AL157813.1, AL157871.6, AL157904.1,
AL158152.2, AL158211.3, AL160291.1, AL160408.2, AL160408.5, AL161431.1, AL161729.1, AL161785.2, AL161785.3, AL161937.1, AL162171.1, AL162426.1, AL162497.1, AL162595.2, AL353593.1, AL353771.1, AL353801.3, AL353803.4, AL354824.1, AL354836.1, AL354892.1, AL354919.2, AL355001.2, AL355802.3, AL355803.1,
AL356310.1, AL356488.2, AL357033.1, AL357033.3, AL357314.1, AL357936.1, AL358472.3, AL358933.1, AL359258.2, AL359710.1, AL360012.1, AL360181.1, AL365181.3, AL391095.3, AL391834.1, AL391834.2, AL450267.1, AL512598.1, AL590714.1, AL591212.1, AL592164.1, AL592166.1, AL592211.1, AL596094.1, AL627171.1,
AL645608.1, AL645608.2, AL645608.4, AL645608.7, AL662884.1, AL663074.1, AL691403.2, AL691482.3, AL732314.6, AL807752.3, AL928654.2, ALDH3A1, ALDH3B1, ALDH5A1, ALDH7A1, ALDH9A1, ALDOA, ALG1, ALG10, ALG10B, ALG3, ALG5, ALKBH2, ALKBH3, ALKBH5,
ALKBH7, ALOXE3, ALPL, AMBP, AMDHD1, AMDHD2, AMH, AMIGO3, AMOTL1, AMOTL2, AMPD2, AMPD3, AMZ2, AMZ2P1, ANAPC15, ANAPC16, ANAPC4, ANAPC5, ANG, ANGEL1, ANGEL2, ANKFY1, ANKH, ANKMY1, ANKRD10,
ANKRD11, ANKRD12, ANKRD13B, ANKRD13C, ANKRD13C-DT, ANKRD16, ANKRD17, ANKRD17-DT, ANKRD18B, ANKRD24, ANKRD27, ANKRD28, ANKRD36, ANKRD36B, ANKRD37, ANKRD40, ANKRD42, ANKRD42-DT, ANKRD44, ANKRD46, ANKRD49, ANKRD52, ANKRD54, ANKS3, ANO1,
ANO10, ANP32A, ANP32B, ANP32D, ANP32E, ANTKMT, ANXA11, ANXA2, ANXA2R, ANXA2R-AS1, ANXA6, ANXA7, AOPEP, AOX1, AP000347.2, AP000350.5, AP000424.2, AP000640.1, AP000755.2, AP000769.2, AP000781.1, AP000879.2, AP001025.1, AP001062.2, AP001157.1,
AP001160.2, AP001160.3, AP001172.2, AP001267.1, AP001267.2, AP001432.1, AP001437.1, AP001453.2, AP001469.2, AP002478.2, AP002815.1, AP002893.1, AP003068.1, AP003068.3, AP003119.3, AP003717.1, AP005137.2, AP006621.1, AP006623.1, AP1G2, AP2M1, AP2S1, AP3B1, AP3S2, AP4B1,
AP4E1, AP4M1, AP4S1, AP5S1, AP5Z1, APAF1, APBA3, APBB3, APC2, APEH, API5, APIP, APOE, APOLD1, APOO, APPBP2, APPL1, APRT, APTX, AQP1, AQP7, AQR, ARAF, AREL1, ARF1,
ARF3, ARF6, ARFGAP2, ARFGAP3, ARFRP1, ARGLU1, ARHGAP22, ARHGAP24, ARHGAP27, ARHGAP29, ARHGAP4, ARHGAP45, ARHGAP5, ARHGDIA, ARHGEF1, ARHGEF10L, ARHGEF11, ARHGEF12, ARHGEF15, ARHGEF16, ARHGEF17, ARHGEF18, ARHGEF19, ARHGEF2, ARHGEF7,
ARID1A, ARID1B, ARID3A, ARID5B, ARIH1, ARK2N, ARL14EP, ARL15, ARL16, ARL2, ARL2-SNX15, ARL2BP, ARL4A, ARL5B, ARL5C, ARL6IP1, ARL6IP4, ARL6IP6, ARL8B, ARMC10, ARMC5, ARMC7, ARMH3, ARPC1A, ARPC1B,
ARPC4, ARPC4-TTLL3, ARPC5L, ARRB1, ARRDC1, ARRDC1-AS1, ARRDC3, ARRDC3-AS1, ARSA, ARSB, ARSG, ARSJ, ART5, ARVCF, ASB1, ASB2, ASB6, ASCC1, ASF1A, ASF1B, ASL, ASPDH, ASPH, ASPSCR1, ASS1,
ASTE1, ASTILCS, ASXL1, ATAD1, ATAD2, ATAD3A, ATAT1, ATCAY, ATE1, ATF1, ATF3, ATF4, ATF5, ATF6, ATF6-DT, ATF6B, ATF7IP, ATG101, ATG16L1, ATG16L2, ATG3, ATG4D, ATL2, ATL3, ATMIN,
ATN1, ATOH8, ATOSA, ATOX1, ATP13A2, ATP13A3, ATP1A1, ATP1B3, ATP2A1-AS1, ATP2A2, ATP2B1, ATP2C1, ATP2C2, ATP5F1B, ATP5F1D, ATP5F1E, ATP5IF1, ATP5MC1, ATP5MC3, ATP5ME, ATP5MF, ATP5MF-PTCD1, ATP5MG, ATP5MJ, ATP5PF,
ATP6AP1, ATP6V0A2, ATP6V0B, ATP6V0C, ATP6V0E1, ATP6V1D, ATP6V1E1, ATP6V1E2, ATP6V1G1, ATP6V1G2, ATP8B3, ATPAF1, ATR, ATRAID, ATXN10, ATXN1L, ATXN2, ATXN2-AS, ATXN2L, ATXN3, ATXN7L3, AUNIP, AURKA, AUTS2, AVPI1,
AVPR2, AXDND1, AXL, AZI2, AZIN1, AZIN2, B3GALNT2, B3GALT4, B3GAT3, B3GNT2, B3GNT3, B4GALNT1, B4GALT2, B4GALT4, B4GALT7, B4GAT1, B4GAT1-DT, BACC1, BAD, BAG1, BAG2, BAG3, BAG6, BAHCC1, BAHD1,
BAIAP2L1, BAIAP3, BANF1, BANP, BASP1, BASP1-AS1, BATF3, BAZ1B, BAZ2A, BBC3, BBOF1, BBS1, BCAN-AS2, BCAP29, BCAP31, BCAR1, BCAR3, BCKDHB, BCKDK, BCL2L1, BCL2L11, BCL2L12, BCL2L13, BCL2L14, BCL3,
BCL7B, BCL7C, BCL9L, BCOR, BCS1L, BEGAIN, BEND3, BEND6, BET1L, BFAR, BHLHE40, BHLHE40-AS1, BICD1, BICD2, BICRAL, BIRC3, BIRC5, BIRC6, BIVM, BLMH, BLOC1S1, BLOC1S3, BLOC1S6, BLTP2, BLTP3A,
BMAL1, BMERB1, BMI1, BMPR1A, BMS1, BMS1P4, BMS1P4-AGAP5, BNIP1, BNIP2, BNIP3, BNIPL, BOD1, BOD1L1, BOLA1, BOLA3, BOLA3-DT, BORCS5, BORCS8, BPIFB1, BPIFB4, BPTF, BRAF, BRAP, BRD10, BRD2,
BRD3OS, BRD4, BRD9, BRF1, BRF2, BRI3, BRICD5, BRINP3, BRINP3-DT, BRIP1, BRIX1, BRK1, BRME1, BRMS1, BRPF1, BRPF3, BRWD1, BRWD3, BSCL2, BSG, BTBD2, BTBD6, BTF3L4, BTG1, BTG2,
BTG2-DT, BTK, BTRC, BUB3, BUD13, BUD13-DT, BUD23, BX284668.6, BX323046.1, BX539320.1, BYSL, BZW1, C10orf88, C10orf88B, C10orf95-AS1, C11orf68, C11orf86, C11orf91, C11orf98, C12orf57, C15orf40, C15orf62, C16orf46, C16orf95, C16orf95-DT,
C17orf114, C17orf58, C17orf75, C18orf32, C19orf12, C19orf25, C19orf33, C19orf38, C19orf53, C1GALT1C1, C1orf105, C1orf159, C1orf167, C1orf167-AS1, C1orf216, C1orf220, C1orf52, C1orf53, C1orf56, C1QTNF1, C1QTNF6, C1R, C1RL, C2, C2-AS1,
C20orf204, C21orf58, C22orf23, C22orf39, C2CD2L, C2CD4C, C2CD5, C2orf15, C2orf42, C2orf68, C2orf76, C2orf92, C3, C4BPB, C4orf46, C5AR1, C5AR2, C5orf15, C5orf24, C5orf34, C6orf120, C6orf132, C6orf136, C6orf47, C6orf62,
C7orf25, C8G, C8orf33, C8orf76, C8orf82, C9orf163, C9orf85, CA9, CAB39, CABLES1, CACNA1A, CACNA2D4, CACNB2, CACNB3, CACTIN, CACTIN-AS1, CACUL1, CACYBP, CAD, CAGE1, CALCOCO1, CALM1, CALM2, CALM3, CALML4,
CALR, CALU, CAMK1D, CAMK2D, CAMK2G, CAMK2N1, CAMKMT, CAMLG, CAMSAP2, CAMSAP3, CAMTA1, CAMTA2, CAND2, CANT1, CANX, CAP1, CAP2, CAPG, CAPN1, CAPN1-AS1, CAPN15, CAPN2, CAPNS1, CAPRIN1, CAPS,
CAPS2, CAPZA2, CARD10, CARD14, CARD19, CARD8, CARHSP1, CARHSP1-DT, CARM1, CARMIL2, CARS2, CASC3, CASC8, CASD1, CASKIN2, CASP10, CASP2, CASP6, CAST, CASTOR1, CASTOR3P, CATIP-AS1, CATSPER1, CATSPERD, CATSPERG,
CATSPERQ, CAV1, CBFA2T3, CBFB, CBX2, CBX3, CBX4, CBX5, CBX7, CBX8, CC2D1A, CC2D1B, CC2D2B, CCAR2, CCDC102A, CCDC106, CCDC107, CCDC112, CCDC116, CCDC117, CCDC12, CCDC121, CCDC125, CCDC137, CCDC138,
CCDC142, CCDC144CP, CCDC148, CCDC154, CCDC159, CCDC169, CCDC169-SOHLH2, CCDC18, CCDC183, CCDC194, CCDC22, CCDC24, CCDC30, CCDC33, CCDC34, CCDC38, CCDC43, CCDC57, CCDC59, CCDC6, CCDC61, CCDC62, CCDC7, CCDC78, CCDC80,
CCDC85C, CCDC88A, CCDC9, CCDC90B, CCDC91, CCDC97, CCL2, CCL24, CCL26, CCN1, CCN5, CCNC, CCND1, CCNDBP1, CCNE2, CCNI, CCNL1, CCNL2, CCNO, CCNO-DT, CCNP, CCNT1, CCNY, CCPG1, CCR10,
CCSAP, CCT4, CCT6P3, CCT7, CCT8, CCZ1, CD109, CD109-AS1, CD151, CD209, CD22, CD24, CD276, CD2BP2, CD320, CD44, CD55, CD58, CD59, CD63, CD63-AS1, CD68, CD70, CD82, CD83,
CD9, CDA, CDAN1, CDC123, CDC14B, CDC20, CDC20-DT, CDC25B, CDC25C, CDC37, CDC37L1, CDC37L1-DT, CDC42, CDC42BPA, CDC42BPG, CDC42EP2, CDC42EP4, CDC42SE1, CDC45, CDC6, CDCA3, CDH1, CDH24, CDH5, CDHR2,
CDIPT, CDIPTOSP, CDK1, CDK10, CDK11A, CDK11B, CDK12, CDK13, CDK16, CDK17, CDK18, CDK19, CDK2AP2, CDK4, CDK5, CDK5R1, CDK5RAP2, CDK5RAP3, CDK9, CDKL3, CDKN1A, CDKN1B, CDKN1C, CDKN2A, CDKN2B,
CDKN2B-AS1, CDKN2C, CDKN2D, CDPF1, CDR2, CDR2-DT, CDR2L, CDT1, CDV3, CDYL2, CEACAM16-AS1, CEACAM19, CEBPB, CEBPD, CEBPZOS, CELF1, CELF5, CELF6, CELSR3, CEMIP, CEMIP2, CEMP1, CENATAC, CEND1, CENPB,
CENPBD1P, CENPH, CENPL, CENPP, CENPT, CENPX, CEP120, CEP192, CEP295, CEP41, CEP57, CEP68, CEP72, CEP76, CEP95, CERCAM, CERS1, CERS4, CES2, CETN3-AS1, CFAP119, CFAP141, CFAP157, CFAP206, CFAP298,
CFAP410, CFAP418, CFAP52, CFAP57, CFAP68, CFAP69, CFB, CFD, CFL1, CFL1P1, CGAS, CHAC1, CHAC2, CHAF1B, CHAMP1, CHCHD10, CHCHD3, CHD1, CHD1L, CHD2, CHD8, CHD9, CHEK1, CHERP, CHGA,
CHILL1, CHLSN, CHML, CHMP1B, CHMP2A, CHMP2B, CHMP4A, CHMP4B, CHMP4C, CHMP5, CHMP7, CHP1, CHRAC1, CHRD, CHRM4, CHRNA3, CHRND, CHRNG, CHROMR, CHST12, CHST14, CHST15, CHTF18, CHTF8, CHTOP,
CHUK, CIAO2A, CIC, CICP12, CIDECP1, CIITA, CIMIP2A, CINP, CIP2A, CIPC, CIRBP, CIROZ, CISD1, CISD3, CITED2, CITED4, CIZ1, CKB, CKLF, CKLF-CMTM1, CKMT2-AS1, CKS1B, CKS2, CLASP1, CLCC1,
CLCN2, CLCN7, CLCNKA, CLDN14-AS1, CLDN4, CLDN6, CLDN7, CLDND1, CLDND1-AS1, CLDND2, CLIC1, CLIC3, CLIP1, CLIP2, CLK1, CLK3, CLN5, CLN8, CLN8-AS1, CLP1, CLPB, CLSTN1, CLTA, CLTC, CLTCL1,
CLU, CMC1, CMC2, CMC4, CMTM6, CNBD2, CNBP, CNGB1, CNIH2, CNKSR1, CNN1, CNNM3, CNOT12, CNOT6, CNOT6L, CNOT8, CNP, CNPY2, CNPY4, CNST, CNTFR, CNTNAP1, COASY, COBL, COBLL1,
COG1, COG2, COG4, COG8, COIL, COL11A2, COL12A1, COL16A1, COL17A1, COL26A1, COL27A1, COL4A1, COL4A2, COL6A3, COLGALT1, COMMD1, COMMD2, COMMD5, COMMD7, COMT, COMTD1, COP1, COPA, COPB1, COPG1,
COPRS, COPS2, COPS4, COPS5, COPS6, COPS7B, COPS8, COPS8-DT, COPS9, COQ3, COQ5, COQ7, COQ7-DT, COQ8B, COQ9, CORO1B, CORO1C, CORO2A, CORO7, COSMOC, COTL1, COX14, COX15, COX16, COX17,
COX18, COX19, COX20, COX5A, COX6CP5, COX7A2, COX8A, COXFA4, CPEB4, CPM, CPNE2, CPNE5, CPNE8, CPQ, CPS1, CPSF1, CPSF4, CPSF7, CPT1B, CPT1C, CPT2, CPTP, CRABP2, CRACR2B, CRADD,
CRAT, CRB1, CRB2, CRBN, CRCP, CREB1, CREB3, CREB3L4, CREBBP, CREBZF, CREG2, CRELD1, CRIM1, CRIM1-DT, CRISPLD2, CRK, CRLF1, CRTC1, CRTC2, CRYGN, CS, CSAD, CSDC2, CSE1L-DT, CSF3R,
CSGALNACT1, CSK, CSKMT, CSNK1D, CSNK1E, CSNK1G1, CSNK2A1, CSNK2A2, CSNK2B, CSPP1, CSRNP1, CSRNP2, CSRP1, CSRP1-AS1, CST6, CSTB, CSTF1, CSTPP1, CT62, CT66, CT69, CTBP1, CTBP1-DT, CTBS, CTC1,
CTDNEP1, CTDP1, CTDSP1, CTF1, CTNNA1, CTNNA1-AS1, CTNNAL1, CTNNB1, CTNNBIP1-AS1, CTPS1, CTSA, CTSZ, CTU1, CTU2, CTXN1, CUEDC1, CUL2, CUL4A, CUL7, CUL9, CUTA, CUX1, CWC15, CWC27, CWF19L2,
CXorf38, CXorf58, CXXC1, CXXC5, CYB561, CYB561A3, CYB561D1, CYB561D2, CYB5B, CYB5D1, CYB5D2, CYB5R3, CYBA, CYBC1, CYC1, CYCS, CYGB, CYKILR, CYLD, CYLD-AS1, CYP1A1, CYP1B1, CYP27B1, CYREN, CYRIB,
CYSRT1, CYTH1, CYTH2, CZIB, CZIB-DT, D2HGDH, DAB1, DAD1, DAG1, DAGLB, DALRD3, DAP, DAP-DT, DAPK3, DARS1-AS1, DAZAP1, DAZAP2, DBI, DBN1, DBP, DCAF1, DCAF11, DCAF13, DCAF17, DCAF6,
DCAKD, DCDC2B, DCLRE1B, DCTN2, DCTN5, DCTN6, DCTN6-DT, DCTPP1, DCUN1D2, DCUN1D4, DCXR, DCXR-DT, DDAH2, DDB1, DDB2, DDHD2, DDIAS, DDIT3, DDIT4, DDIT4-AS1, DDOST, DDR1, DDT, DDX1, DDX11,
DDX11-AS1, DDX18, DDX19B, DDX21, DDX23, DDX31, DDX39A, DDX39B, DDX39B-AS1, DDX3X, DDX41, DDX46, DDX5, DDX50, DDX51, DDX54, DDX55, DDX56, DDX59, DDX6, DEAF1, DECR1, DECR2, DEDD, DEF8,
DELE1, DENND2B, DENND3, DENND3-AS1, DENND4B, DENND5B, DENND5B-AS1, DENND6B, DEPDC5, DERA, DERL2, DET1, DGAT1, DGAT2, DGCR6L, DGCR8, DGKA, DGKH, DGKZ, DGUOK, DGUOK-AS1, DHCR24, DHCR7, DHFR, DHPS,
DHRS11, DHRS12, DHRS13, DHRS3, DHRS4-AS1, DHRS7, DHRS7C, DHX16, DHX30, DHX33, DHX35, DHX37, DHX38, DHX58, DHX8, DIABLO, DIAPH1, DIAPH3, DIDO1, DIO2, DIO2-AS1, DIP2A, DIPK1B, DIXDC1, DKFZP434A062,
DKK1, DKKL1, DLD, DLEC1, DLEU2, DLG1, DLG1-AS1, DLGAP1-AS6, DLK2, DLST, DLX2-DT, DMAC2L, DMAP1, DMPK, DMTF1, DMTF1-AS1, DNAAF2, DNAAF3, DNAAF5, DNAAF8, DNAH11, DNAI4, DNAI7, DNAJA1, DNAJA3,
DNAJB1, DNAJB11, DNAJB12, DNAJB14, DNAJB2, DNAJB4, DNAJB6, DNAJC10, DNAJC11, DNAJC14, DNAJC17, DNAJC21, DNAJC25, DNAJC25-GNG10, DNAJC27, DNAJC27-AS1, DNAJC30, DNAJC4, DNAJC5, DNAJC6, DNAJC7, DNAJC8, DNAJC9-AS1, DNASE1L1, DNASE1L2,
DNLZ, DNM1, DNM2, DNMT1, DNMT3B, DNPH1, DNTTIP1, DNTTIP2, DOC2A, DOCK1, DOCK10, DOCK5, DOCK6, DOCK7, DOCK7-DT, DOCK9, DOHH, DOK1, DOK4, DOLPP1, DONSON, DPCD, DPEP1, DPF1, DPF2,
DPH1, DPH5, DPH5-DT, DPH6, DPH6-DT, DPH7, DPM2, DPP3, DPP7, DPP8, DPP9, DPY19L3, DPY19L3-DT, DPY19L4, DPY30, DPYSL2, DRAM1, DRAP1, DRC4, DRC8, DRG1, DRG2, DSC2, DSCR4, DSCR8,
DSE, DSEL, DSN1, DSP, DSP-AS1, DST, DSTYK, DTL, DTWD1, DTWD2, DTX4, DTYMK, DUS1L, DUS3L, DUSP10, DUSP12, DUSP14, DUSP16, DUSP2, DUSP28, DUSP3, DUSP5, DUSP6, DUSP7, DUSP8,
DUSP9, DUT, DUT-AS1, DUXAP11, DVL1, DVL2, DVL3, DXO, DYNC1LI1, DYNC2I1, DYNC2I2, DYNLL1, DYNLL2-DT, DYNLRB1, DYNLRB2, DYNLT2B, DYRK1A, DYRK1B, DYRK2, DZIP3, E2F3, E2F4, E4F1, EARS2, ECD,
ECE2, ECEL1, ECHS1, ECI1, ECI2, ECI2-DT, ECM1, ECT2, EDC4, EDEM1, EDEM3, EED, EEF1A1, EEF1A1P8, EEF1AKMT1, EEF1AKMT2, EEF1AKMT3, EEF1D, EEF1G, EEF2, EEFSEC, EEIG1, EFCAB11, EFCAB13, EFCAB14,
EFCAB7, EFEMP2, EFHC1, EFNA3, EFNA4, EFNA4-EFNA3, EFNB3, EFR3B, EGFL7, EGFR, EGLN2, EGLN3, EHBP1, EHBP1-AS1, EHBP1L1, EHD1, EHD2, EHMT1, EHMT2, EID3, EIF1, EIF1AD, EIF1B, EIF2AK1, EIF2AK4,
EIF2B2, EIF2B3, EIF2B5, EIF2D, EIF2S1, EIF3A, EIF3B, EIF3D, EIF3F, EIF3G, EIF4A1, EIF4A2, EIF4B, EIF4E2, EIF4EBP3, EIF4ENIF1, EIF4G1, EIF4G2, EIF4H, EIF5A, EIF5B, EIF6, ELAC1, ELANE, ELAVL1,
ELAVL2, ELF1, ELF3, ELF4, ELFN2, ELK1, ELK4, ELL, ELMO3, ELN-AS1, ELOA, ELOB, ELOC, ELOVL1, ELP5, ELP6, EMC2, EMC3, EMD, EME2, EMID1, EML1, EML2, EML3, EMP2,
EMP3, EMX2OS, ENAH, ENKUR, ENO1, ENO3, ENOPH1, ENOSF1, ENPP3, ENSG00000064489, ENSG00000105793, ENSG00000111671, ENSG00000111850, ENSG00000112541, ENSG00000115239, ENSG00000120709, ENSG00000124593, ENSG00000130703, ENSG00000132832, ENSG00000139323, ENSG00000141858, ENSG00000141979, ENSG00000144785, ENSG00000158169, ENSG00000158482,
ENSG00000158747, ENSG00000159216, ENSG00000163156, ENSG00000163602, ENSG00000164053, ENSG00000166272, ENSG00000166848, ENSG00000167807, ENSG00000169084, ENSG00000169093, ENSG00000170919, ENSG00000171570, ENSG00000173810, ENSG00000176124, ENSG00000176933, ENSG00000177337, ENSG00000178636, ENSG00000179082, ENSG00000180385, ENSG00000181222, ENSG00000184414, ENSG00000185168, ENSG00000186854, ENSG00000188002, ENSG00000188223,
ENSG00000188365, ENSG00000196295, ENSG00000196741, ENSG00000197182, ENSG00000197912, ENSG00000198106, ENSG00000198211, ENSG00000198948, ENSG00000200084, ENSG00000203321, ENSG00000203441, ENSG00000203497, ENSG00000203706, ENSG00000203761, ENSG00000204055, ENSG00000204060, ENSG00000204685, ENSG00000204791, ENSG00000205464, ENSG00000205534, ENSG00000205794, ENSG00000206417, ENSG00000212127, ENSG00000213046, ENSG00000213050,
ENSG00000213204, ENSG00000213509, ENSG00000213778, ENSG00000213786, ENSG00000213888, ENSG00000213999, ENSG00000215067, ENSG00000215154, ENSG00000215158, ENSG00000215838, ENSG00000219027, ENSG00000219329, ENSG00000221990, ENSG00000223478, ENSG00000223503, ENSG00000223768, ENSG00000223799, ENSG00000224032, ENSG00000224086, ENSG00000224157, ENSG00000224358, ENSG00000224505, ENSG00000224579, ENSG00000224680, ENSG00000225138,
ENSG00000225675, ENSG00000225727, ENSG00000225806, ENSG00000225851, ENSG00000225969, ENSG00000225979, ENSG00000225981, ENSG00000226200, ENSG00000226239, ENSG00000226314, ENSG00000226352, ENSG00000226386, ENSG00000226419, ENSG00000226510, ENSG00000226803, ENSG00000226819, ENSG00000226944, ENSG00000227036, ENSG00000227492, ENSG00000227540, ENSG00000227543, ENSG00000227634, ENSG00000227775, ENSG00000227838, ENSG00000228043,
ENSG00000228044, ENSG00000228146, ENSG00000228201, ENSG00000228274, ENSG00000228288, ENSG00000228323, ENSG00000228330, ENSG00000228350, ENSG00000228536, ENSG00000228616, ENSG00000228624, ENSG00000228782, ENSG00000228791, ENSG00000228801, ENSG00000228998, ENSG00000229299, ENSG00000229334, ENSG00000229539, ENSG00000229766, ENSG00000229840, ENSG00000229862, ENSG00000229931, ENSG00000229947, ENSG00000230061, ENSG00000230084,
ENSG00000230091, ENSG00000230124, ENSG00000230212, ENSG00000230216, ENSG00000230530, ENSG00000230555, ENSG00000230832, ENSG00000230882, ENSG00000230914, ENSG00000231154, ENSG00000231188, ENSG00000231566, ENSG00000231665, ENSG00000231711, ENSG00000231770, ENSG00000231856, ENSG00000232098, ENSG00000232105, ENSG00000232355, ENSG00000232600, ENSG00000232725, ENSG00000232879, ENSG00000232901, ENSG00000233058, ENSG00000233203,
ENSG00000233270, ENSG00000233396, ENSG00000233483, ENSG00000233547, ENSG00000233643, ENSG00000233825, ENSG00000233937, ENSG00000234678, ENSG00000235058, ENSG00000235159, ENSG00000235214, ENSG00000235354, ENSG00000235586, ENSG00000235663, ENSG00000236005, ENSG00000236021, ENSG00000236146, ENSG00000236200, ENSG00000236456, ENSG00000236527, ENSG00000236710, ENSG00000237054, ENSG00000237585, ENSG00000237753, ENSG00000237848,
ENSG00000237864, ENSG00000238045, ENSG00000238123, ENSG00000238279, ENSG00000239203, ENSG00000239569, ENSG00000239911, ENSG00000239985, ENSG00000240006, ENSG00000240050, ENSG00000240338, ENSG00000240875, ENSG00000241146, ENSG00000241990, ENSG00000242073, ENSG00000242337, ENSG00000242531, ENSG00000243024, ENSG00000244086, ENSG00000244300, ENSG00000244513, ENSG00000244573, ENSG00000244879, ENSG00000245059, ENSG00000245322,
ENSG00000245694, ENSG00000245750, ENSG00000245904, ENSG00000245910, ENSG00000245958, ENSG00000245970, ENSG00000246250, ENSG00000246334, ENSG00000246560, ENSG00000247317, ENSG00000247324, ENSG00000247735, ENSG00000247844, ENSG00000248015, ENSG00000248121, ENSG00000248275, ENSG00000248375, ENSG00000248515, ENSG00000248925, ENSG00000248996, ENSG00000249240, ENSG00000249572, ENSG00000249650, ENSG00000249673, ENSG00000249740,
ENSG00000249776, ENSG00000250159, ENSG00000250222, ENSG00000250282, ENSG00000250299, ENSG00000250536, ENSG00000250938, ENSG00000251131, ENSG00000251151, ENSG00000251161, ENSG00000251182, ENSG00000251445, ENSG00000251484, ENSG00000251508, ENSG00000251537, ENSG00000252211, ENSG00000253217, ENSG00000253290, ENSG00000253320, ENSG00000253455, ENSG00000253603, ENSG00000253618, ENSG00000253669, ENSG00000253695, ENSG00000253720,
ENSG00000253819, ENSG00000253840, ENSG00000253852, ENSG00000254294, ENSG00000254333, ENSG00000254483, ENSG00000254554, ENSG00000254692, ENSG00000254732, ENSG00000254762, ENSG00000254860, ENSG00000254929, ENSG00000254979, ENSG00000255050, ENSG00000255136, ENSG00000255198, ENSG00000255234, ENSG00000255292, ENSG00000255432, ENSG00000255508, ENSG00000255513, ENSG00000255517, ENSG00000255568, ENSG00000255723, ENSG00000255730
